# MYT1L (myelin transcription factor 1 like)

Organism: Homo sapiens
Source: ChEA3 tissue library, lymphatic
Content: genes co-expressed with the factor in samples of this tissue

Co-expressed genes (300):
MYO15A, CCNB3P1, KCNH6, NANOGP1, SLC47A2, KLF2P4, MAEL, LINC03042, RP11-617J18.1, DPYSL5, THAP12P1, UNC79, POLR3DP1, RIMS2, ASB11, PCNPP5, ASIC4, DPPA4, DUX4L32, PBOV1, VWC2, RP13-638C3.6, RP11-234A1.1, BARHL1, AC104131.1,
XPOTP1, RP11-360O19.5, SLC13A1, VTI1BP4, AC092568.1, SSX9P, USH2A, FEM1A, ELAVL3, CLK2P1, SLITRK1, RBFOX1, EZH2P1, NACA2, OR4C13, SPMAP2, RP1-136J15.5, ACTL6B, GRXCR1, CNPY1, OR4D9, TTLL8, RP11-65E22.2, SAGE2P, ZNF859P,
HMGB1P46, RP3-481A17.1, SALL3, RP11-560B16.5, LUZP4, AK4P6, RP11-568G20.2, NEUROD4, REXO1L6P, CRIPTOP2, YPEL5P3, AP000361.2, VN1R69P, RPL18AP15, ATOH1, FAM166AP2, RP11-272P10.3, RP11-447H19.2, CUL4AP1, CBLL2, HNRNPH1P3, C2orf69P3, RP11-321E2.7, AKIRIN1P1, GAPDHP24,
RP11-311D14.1, MTCO1P21, MTND1P35, AC136352.2, UBE2V1P11, UNCX, MTND5P8, DYNLL1P1, RP11-551G24.3, SOD2P1, ADAM24P, RP11-321E2.9, AL356806.3, CTC-575C13.4, RP11-552O4.2, RP11-321E2.8, MSI1, OSBPL9P2, AL357140.1, RP5-837M10.1, POU4F2, AC004022.8, OR7C1, RP11-25J3.2, CRHR2,
SHC1P1, KCNJ18, SOX1, KCTD9P3, SGO1P1, SPATA2P1, RP1-203P18.1, RP11-249L21.4, KCNMB3P1, PAICSP4, RP11-713C19.2, SLC31A1P1, RP4-792G4.3, ZNF479, CCER2, C18orf63, CNTNAP5, SEZ6L, PSAPL1, CELF3, TCP10L3, CEACAMP11, POU1F1, SNRPD2P1, SHISAL2B,
AC005477.1, ELOA3BP, CICP9, ATP2B3, USH1G, RP11-301G23.1, SINHCAFP2, PTTG3P, KCND2, FAM90A17, BCRP7, RAX, RPS3AP39, RP6-159A1.2, RAC1P4, GRK7, ZNF536, SKA2P1, TFAP2B, SPATA46, IRX2, AC016734.2, RP11-656G20.1, LRTM2, PCDH8,
AC009948.7, CFAP61, NUFIP1P1, CDK5R2, ESRRG, KRT18P20, BRAFP1, ZMAT4, MTCO3P43, CTC-441N14.4, DNAJB3P, MTND3P22, RP11-697H10.1, RP11-666O2.4, RP4-614C10.1, KLHL10, RPL7P11, CHCHD2P6, FDPSP2, RP11-211A18.2, HSPB9, RPH3A, YWHAEP5, ZIM2, RP11-20I20.1,
RP1-179P9.3, CABP7, PANX3, PHB1P5, HNRNPA1P15, RPS3AP34, PKIB, TMEM25, MC2R, PSG6, SPHAR, BEST2, DPP10, HEPACAM2, RP13-492C18.2, GTF2IP11, EIF4BP2, HMGB1P11, HNRNPCP6, TPI1P1, PRDX1P1, RP1-99E18.2, POU5F1P4, RP1-4G17.5, RPS2P48,
ISL1, ADAM11, YWHAZP4, CEACAMP10, CYCSP48, TTL, CD164L2, RP11-160C18.2, CHST9, SEZ6, BCO1, SPDYE7P, ZNF90P3, AHCYP4, TMEM215, GRM8, RP11-101E3.5, PCLO, SYT8, PCDHB18P, INSM1, RP11-475E11.9, LDHAL6FP, RP11-404F10.6, SLC15A1,
LRRC10, RP11-240E2.2, SLC9A7P1, MTATP6P26, AQP10, SEMA3E, TEKT2, LMOD2, SMIM18, DPY19L2P1, KRT36, CYP2D8P, SLC8A2, ACAN, TAC3, HMGN2P3, ATRNL1, RP11-79L9.2, NRXN1, FCN2, YWHAZP2, CAVIN4, PCSK2, YBX1P1, FAXC,
SYT12, DBF4P1, SERINC4, PTPRQ, NPM1P35, TMEM253, CNNM1, ZNF676, AC021106.1, RRM2P3, ELAVL4, IGFBPL1, RCOR2, CELF4, KCNQ2, ATF4P3, C12orf56, RP11-389C8.1, SSXP10, RP11-369K16.1, RGS8, CCDC187, RP11-886H22.1, REPS1, MSH4,
RP11-529F4.1, ALLC, TUBB8, STK32A, NOTUM, RP11-488L18.1, MS4A5, DLX4, AC104057.1, PSG9, AC145141.1, RP1-296G17.3, PCDHB12, CEP126, PDIA2, SYT14, ZPR1P1, CLEC18C, NHLH1, ACRV1, CPNE6, ADGRA1, TUBAP2, SHC3, NKAIN2
